MNX1 (motor neuron and pancreas homeobox 1)
Homo sapiens, DoRothEA, low-confidence levels D and E

Confidence scale: A (highest, curated) to E (lowest, predicted from motifs or co-expression)

Confidence E, positive mode of regulation (525):
ABCA10, ABCC2, ABCG5, ABHD3, ABI3BP, ACOT9, ACTA2, ACTR1B, ADD1, ADGRV1, ADH1C, ADH7, AGPAT5, AGR2, AGR3, AGT, AKAIN1, AKR1C4, ALG13, ALS2, AMELY, AMN, ANAPC1, ANKS1A, ANO9,
ARHGEF38, ARL14, ARMCX6, ASB18, ASCC1, ATG5, ATOH1, ATP2C2, ATP5F1E, ATP5PF, ATP6V0A4, B4GALNT2, B4GALT3, BAZ2B, BCAR3, BCL2L14, BKGD, BLTP2, BMX, BPNT1, BTBD7, BTN3A1, BTN3A3, C11orf65, C12orf42,
C1orf162, C1QTNF1, C2orf69, C6orf141, C9orf152, CALCR, CARNMT1, CASP8, CCDC14, CCDC172, CCDC187, CCDC27, CCDC62, CCNO, CD4, CDH19, CDHR1, CDK8, CDKAL1, CDX2, CEACAM21, CEP152, CEP295, CEP70, CEP85,
CEP85L, CFAP44, CGA, CHDH, CHI3L2, CHST8, CLDN17, CLDN18, CLDN8, CLPSL1, CLTRN, CNR1, CNTN5, COCH, COL14A1, COL4A6, COL6A5, COMMD6, COX7B2, CPEB1, CPS1, CRLS1, CSDE1, CSN3, CST7,
CSTF3, CTSS, CXADR, CYP24A1, DAOA, DBX1, DCAF6, DCBLD1, DCPS, DCT, DCTN1, DDOST, DENND1A, DENND5B, DEPDC1, DGCR8, DIP2B, DLC1, DMBT1, DNAJB14, DNAJC1, DRD4, DST, EDA, EDEM2,
EEF1AKMT1, EEF2, EFCAB6, EIF4B, EIF4ENIF1, ELAPOR1, ELMO3, ELP4, EMC1, ENY2, EPHA10, ERBB4, ERG, ERVV-1, ESCO2, ESD, ESRP1, ESRP2, ETNK1, EVX1, FABP2, FAM169A, FAM186A, FANCE, FCGBP,
FGD3, FGFR3, FGR, FIZ1, FNDC3A, FOXA1, FOXA2, FOXA3, FOXP2, FRA10AC1, FRAT2, FRMD6, FSCN1, FXYD3, GADL1, GALNT14, GAR1, GARNL3, GDF5, GDPD3, GFRAL, GGT6, GHR, GJB1, GJB6,
GLIS2, GLIS3, GLO1, GLYATL2, GLYATL3, GMPR2, GNG13, GPHN, GPHRA, GPX8, GRAP2, GRHL2, GRIA4, GSDMB, GSK3B, GSTO2, GTPBP8, GUCA2B, GUF1, GULP1, H4C2, HAS1, HDAC1, HDAC9, HECA,
HERC5, HESX1, HLA-DRB1, HNF1B, HNF4A, HNF4G, HOOK1, HOOK2, HOXB13, HOXC12, HPDL, HRH1, HSD17B11, HSD17B6, IFIT1, IL13RA2, IL37, IL38, INPP1, INPP5J, INTS3, IRAG1, IRX5, ITGA7, ITGAM,
KATNBL1, KATNIP, KCNMB2, KCTD20, KDF1, KDM1B, KIF12, KIF21A, KIF2A, KLHL12, KLHL9, KLRK1, KRABD1, KRT24, KRT6B, KRTAP19-8, KRTAP6-2, KRTAP9-3, KRTCAP3, L3MBTL3, LAMA1, LANCL1, LARGE2, LHX6, LHX8,
LLGL2, LMO3, LRIG3, LRRC26, LRRIQ3, LZTFL1, MAGEC3, MAN2B2, MAP3K7, MAP4K4, MAP9, MAPK3, MAPKAP1, MAPRE2, MARCHF9, MARVELD3, MBTD1, MCM3AP, MDGA2, MEIG1, MISP3, MMP9, MORF4L2, MRGPRD, MRGPRX1,
MRPL11, MRRF, MS4A14, MS4A8, MST1R, MTHFR, MTMR4, MTUS2, MUC7, MYC, MYCBP2, MYF6, MYLK, MYO1H, MYO7A, MYRIP, NAA60, NAP1L2, NBEAL1, NCOA3, NEDD4L, NEDD8, NEMF, NEURL1, NEXN,
NFKBIZ, NGLY1, NHERF4, NKX2-2, NME9, NRP2, NT5C2, OCRL, OR10AG1, OR10T2, OR13A1, OR51A4, OR5B12, OR5B17, OR5L1, OR5T3, OR7E24, OR7G2, OR8G1, OSCAR, OVOL1, OVOL2, OXR1, PAK2, PALLD,
PANK2, PARP1, PATE4, PATJ, PCDHB12, PDC, PDCL2, PDGFC, PDILT, PFKFB4, PGK1, PHF20L1, PHLPP1, PHLPP2, PIGB, PIGC, PIK3CB, PIK3R1, PIM3, PLEKHA5, PLEKHS1, PLXDC2, PLXNA4, PM20D2, POLI,
POU2F1, PPP1R1B, PPP1R3A, PPP2R1B, PRM1, PRMT8, PRR15L, PRR4, PRSS16, PSME3IP1, PSMG4, PTH, PTHLH, PTK6, PXDC1, QTMAN, R3HCC1, RAB17, RAB26, RAB27B, RAB7A, RABGAP1L, RABGGTA, RAG1, RAI14,
RANGRF, RAP1GAP, RAPGEF6, RBBP8, RBBP8NL, RBFOX2, RBM17, RBM26, RBMXL3, RC3H2, RCHY1, RFTN2, RFXANK, RGCC, RGS4, RNASE12, RNF223, RNF43, ROBO1, RPL21, RXFP3, RYR2, S100A4, SACK1E, SCAI,
SCN1A, SCN3B, SEC23A, SEMA3E, SEPTIN7, SERINC1, SERPINB9, SERPINC1, SGSM3, SH2D4B, SH3BP5, SH3D19, SHKBP1, SHLD1, SIX1, SLC10A2, SLC11A1, SLC12A1, SLC12A6, SLC12A8, SLC1A3, SLC25A10, SLC2A2, SLC35C1, SLC38A10,
SLC3A1, SLC48A1, SLC4A1AP, SLC6A4, SLC7A2, SLC9A2, SLITRK2, SMAD1, SMC6, SMG6, SMIM15, SMNDC1, SMYD3, SNTG1, SNX30, SP8, SPACA3, SPACA4, SPATA13, SPINK8, SPRY1, SPTLC2, SRBD1, SRGAP2, SSMEM1,
ST18, STAM, STAMBPL1, STARD10, STK17A, STMN2, STRIP1, STS, SULT1C3, SUOX, SUPT20H, TAC1, TACC2, TAOK1, TAS2R38, TAX1BP1, TBC1D20, TBC1D30, TBCK, TCIM, TESMIN, TEX38, TFDP2, TGIF1, TM4SF5,
TMBIM1, TMC4, TMEM106A, TMEM125, TMEM232, TMEM238L, TMEM247, TMPRSS11B, TMPRSS3, TMTC1, TNIP1, TNKS, TNRC6C, TOMM7, TPST2, TRIO, TRPC3, TTC6, UBR2, UBR3, UGT2A3, UGT2B15, USP30, USP40, USP54,
UTRN, VANGL2, VEPH1, VEZT, VWA2, VWC2L, VWF, WDR47, WDTC1, WFDC11, XKR6, XPC, YAP1, ZAR1L, ZC3H18, ZFAND4, ZFR2, ZMYND8, ZNF175, ZNF524, ZNF57, ZNF573, ZNF621, ZNF891, ZSCAN32
